# mitophagy

Organism: Danio rerio
Source: ZFIN single-gene phenotypes, by affected structure or process
Aspect: biological process

The selective autophagy process in which a mitochondrion is degraded by macroautophagy.

Genes whose perturbation gives this phenotype (1):
- tango2 (transport and golgi organization 2 homolog (Drosophila)): (decreased efficacy) WT + MO2-tango2 ZDB-PUB-250109-57

Identifier: GO:0000423
Synonyms: macromitophagy
Parent terms: is a autophagy of mitochondrion; is a macroautophagy
